Organism: Homo sapiens
Source: Alliance of Genome Resources disease annotations
Evidence codes: IAGP association of genotype and phenotype; IEA electronic annotation; IEP expression pattern; IMP mutant phenotype

Associated genes (36):
- BAX (BCL2 associated X, apoptosis regulator): marker, IEP PMID:16511931
- FLNB (filamin B): implicated, IAGP PMID:14991055; IAGP PMID:16752402; IAGP PMID:16801345
- FLNA (filamin A): implicated, IAGP PMID:12612583; IAGP PMID:25755106
- CYP26B1 (cytochrome P450 family 26 subfamily B member 1): implicated via orthology, IEA based on cyp26b1 (Dre)
- COL11A2 (collagen type XI alpha 2 chain): implicated, IAGP PMID:10677296
- CHST3 (carbohydrate sulfotransferase 3): implicated, IAGP PMID:15215498
- SLC26A2 (solute carrier family 26 member 2): implicated, IAGP PMID:8571951
- HSPG2 (heparan sulfate proteoglycan 2): implicated, IAGP PMID:11101850
- PAM16 (presequence translocase associated motor 16): implicated via orthology, IEA based on PAM16 (Sce)
- TGFB1 (transforming growth factor beta 1): implicated, IAGP PMID:10973241
- COMP (cartilage oligomeric matrix protein): implicated, IAGP PMID:7670471; IAGP PMID:7670472
- MATN3 (matrilin 3): implicated, IAGP PMID:11479597; IAGP PMID:15121775
- TGFBR1 (transforming growth factor beta receptor 1): implicated via orthology, IEA based on Tgfbr1 (Rno)
- CCN2 (cellular communication network factor 2): implicated via orthology, IEA based on ccn2a (Dre)
- ATF2 (activating transcription factor 2): implicated via orthology, IEA based on Atf2 (Mmu)
- MIR140 (microRNA 140): implicated via orthology, IEA based on Mir140 (Mmu)
- PTH1R (parathyroid hormone 1 receptor): implicated, IAGP PMID:8703170
- TGFB2 (transforming growth factor beta 2): marker via orthology, IEA based on Tgfb2 (Rno)
- MMP13 (matrix metallopeptidase 13): implicated, IAGP PMID:19615667; IAGP
- TRPS1 (transcriptional repressor GATA binding 1): implicated, IAGP PMID:10615131
- NPPC (natriuretic peptide C): implicated via orthology, IEA based on Nppc (Mmu)
- MMP9 (matrix metallopeptidase 9): implicated, IAGP PMID:19615667; IAGP
- COL2A1 (collagen type II alpha 1 chain): implicated, IMP PMID:15476249; IAGP PMID:18553548; IAGP
- GOLGB1 (golgin B1): implicated via orthology, IEA based on Golgb1 (Rno)
- RNF146 (ring finger protein 146): implicated via orthology, IEA based on Rnf146 (Mmu)
- BCL2 (BCL2 apoptosis regulator): marker, IEP PMID:16511931
- COL9A1 (collagen type IX alpha 1 chain): implicated, IAGP PMID:11565064
- FAS (Fas cell surface death receptor): marker, IEP PMID:16511931
- COL9A3 (collagen type IX alpha 3 chain): implicated, IAGP PMID:10090888
- SLC10A7 (solute carrier family 10 member 7): implicated via orthology, IEA based on RCH1 (Sce)
- DYM (dymeclin): implicated, IAGP PMID:12491225
- COL10A1 (collagen type X alpha 1 chain): implicated, IAGP PMID:8004099
- COL9A2 (collagen type IX alpha 2 chain): implicated, IAGP PMID:8528240
- RYR1 (ryanodine receptor 1): marker via orthology, IEA based on Ryr1 (Rno)
- BMPR1B (bone morphogenetic protein receptor type 1B): implicated, IAGP PMID:15805157
- LIFR (LIF receptor subunit alpha): implicated, IAGP PMID:14740318

Associated genes: implicated, IAGP (8):
- SHOX (SHOX homeobox)
- NKX3-2 (NK3 homeobox 2)
- CBFB (core-binding factor subunit beta)
- CHST11 (carbohydrate sulfotransferase 11)
- TAPT1 (transmembrane anterior posterior transformation 1)
- EXTL3 (exostosin like glycosyltransferase 3)
- KIF7 (kinesin family member 7)
- INPPL1 (inositol polyphosphate phosphatase like 1)

Further genes annotated to more specific terms (207):
ABCC9, ACAN, ACP5, ACVR2A, ADAMTSL2, AFF3, AGPS, ALPG, ALPI, ALPL, ALPP, ANO5, ARSL, B3GALT6, B3GAT3, BGN, BMP1, BNIP1, BPNT2, CANT1, CCDC134, CCN6, CDKN1C, CEBPB, CEP120,
CFAP410, COG4, COL11A1, COL1A1, COL1A2, CREB3L1, CRTAP, CTSK, DDR2, DDRGK1, DONSON, DYNC2H1, DYNC2I1, DYNC2I2, DYNC2LI1, DYNLT2B, EBP, EFL1, EIF2AK3, EIF6, ERI1, EVC, EVC2, EXOC6B, EXT1,
EXT2, EXTL1, FAM111A, FAR1, FBN1, FGF4, FGFR1, FGFR3, FIG4, FKBP10, FN1, FZD2, GATA3, GDF5, GNA11, GNA12, GNA13, GNA14, GNA15, GNAI1, GNAI2, GNAI3, GNAL, GNAO1, GNAQ,
GNAS, GNAT1, GNAT2, GNAT3, GNAZ, GNPAT, GPC6, GPX4, HAPLN1, HDAC6, HHAT, IFITM5, IFT140, IFT172, IFT43, IFT52, IFT80, IFT81, IGF1, IGFBP3, IHH, INTU, KCNJ8, KDELR2, KIAA0586,
KIAA0753, KIF22, LBR, LMBR1, LONP1, LRP5, LRRK1, LTBP3, MAP3K7, MAPK1, MBTPS1, MBTPS2, MESD, MIMS1, MITF, MSMO1, MSX2, MTAP, MYMK, MYMX, NANS, NEK1, NMNAT1, NPR2, NSDHL,
P3H1, P4HB, PAPSS2, PCNT, PCYT1A, PDE4D, PES1, PEX5, PEX7, PHLDB1, PISD, PLCB3, PLOD2, POP1, PPIB, PRKAR1A, PRKG2, PTHLH, PTPN11, RAB10, RAB12, RAB13, RAB33B, RAB3A, RAB3B,
RAB3C, RAB3D, RAB8A, RAB8B, RBM10, RMP64, RMRP, RNU4ATAC, RPL10, RPL10L, RPL13, RPL3, RUNX2, SBDS, SEC24D, SERPINF1, SERPINH1, SERPINI2, SFRP4, SGMS2, SH3BP2, SH3PXD2B, SHOX2, SIK3, SLC13A1,
SLC35B2, SLC35D1, SLC39A13, SMAD4, SMARCAD1, SMARCAL1, SMPD3, SOX11, SOX9, SP7, SPARC, SPRED2, SRP54, SUCO, TBCE, TBXAS1, TENT5A, TFRC, TGDS, TMEM38B, TONSL, TRAPPC2, TRIP11, TRPV4, TTC21B,
TYROBP, UFSP2, WDR19, WDR35, WNT1, WNT7A, XYLT1

Disease: osteochondrodysplasia
A bone development disease that results in defective development of cartilage or bone.
Identifier: DOID:2256
Synonyms: cartilage development disorder; chondrodystrophic myotonia; chondrodystrophy; congenital anomaly of cartilage; late onset spondyloepiphyseal dysplasia; late spondyloepiphyseal dysplasia
Parent terms: is a bone development disease; is a cartilage disease
Child terms with annotated genes: campomelic dysplasia (1); asphyxiating thoracic dystrophy (21); acheiropody (1); acrocapitofemoral dysplasia (1); atelosteogenesis (2); Boomerang dysplasia (1); brachyolmia (2); schneckenbecken dysplasia (1); IMAGe syndrome (1); omodysplasia (2); hypoparathyroidism-retardation-dysmorphism syndrome (2); chondrodysplasia Blomstrand type (1); Desbuquois dysplasia (2); fibrochondrogenesis (2); hypertrichotic osteochondrodysplasia Cantu type (2); chondrodysplasia-pseudohermaphroditism syndrome (1); Leri-Weill dyschondrosteosis (2); Miura type epiphyseal chondrodysplasia (1); hypomyelinating leukodystrophy 26 (1); metaphyseal dysplasia (12); otospondylomegaepiphyseal dysplasia, autosomal recessive (1); spondyloepimetaphyseal dysplasia (36); pycnodysostosis (2); hypochondroplasia (1); achondrogenesis (3); hypochondrogenesis (1); Kniest dysplasia (1); pseudoachondroplasia (1); acromesomelic dysplasia (4); diaphyseal medullary stenosis with malignant fibrous histiocytoma (1); calvarial doughnut lesions with bone fragility (1); Ehlers-Danlos syndrome spondylodysplastic type 3 (1); microcephaly, short stature, and limb abnormalities (1); microcephaly-micromelia syndrome (1); progressive pseudorheumatoid arthropathy of childhood (1); Schwartz-Jampel syndrome 1 (1); Silverman-Handmaker type dyssegmental dysplasia (1); Wolcott-Rallison syndrome (1); acromicric dysplasia (3); CODAS syndrome (1); Beukes hip dysplasia (1); Marshall syndrome (1); metaphyseal dysplasia-maxillary hypoplasia-brachydactyly syndrome (1); osteoglophonic dysplasia (1); parastremmatic dwarfism (1); Greenberg dysplasia (1); Saul-Wilson syndrome (1); Eiken syndrome (1); otopalatodigital syndrome spectrum disorder (3); terminal osseous dysplasia (1); Schinzel type phocomelia (1); spondyloperipheral dysplasia (1); chondrodysplasia with joint dislocations gPAPP type (1); Ghosal hematodiaphyseal syndrome (1); spondyloepiphyseal dysplasia (12); spondylometaphyseal dysplasia (10); osteogenesis imperfecta (29); Ellis-Van Creveld syndrome (4); multiple epiphyseal dysplasia (8); thanatophoric dysplasia (3)
